Takes none of the above vitamin/mineral supplements 6155 100
Homo sapiens, Enrichr library UK Biobank GWAS v1

Set type: genes mapped to variants associated with a trait
Resource: https://www.ukbiobank.ac.uk/tag/gwas/

Genes (9):
- BEND4 (BEN domain containing 4)
- BHLHE22 (basic helix-loop-helix family member e22)
- HLA-DQA1 (major histocompatibility complex, class II, DQ alpha 1)
- HLA-DRA (major histocompatibility complex, class II, DR alpha)
- LRP1 (LDL receptor related protein 1)
- SNX1 (sorting nexin 1)
- SV2C (synaptic vesicle glycoprotein 2C)
- TRIM26 (tripartite motif containing 26)
- TSNARE1 (t-SNARE domain containing 1)
